# attachment of GPI anchor to protein

Organism: Xenopus laevis
Source: Gene Ontology annotations
Aspect: biological process
Evidence codes: IEA electronic annotation

A transamidation reaction that results in the cleavage of the polypeptide chain and the concomitant transfer of the GPI anchor to the newly formed carboxy-terminal amino acid of the anchored protein. The cleaved C-terminal contains the C-terminal GPI signal sequence of the newly synthesized polypeptide chain.

Genes annotated directly: acts upstream of or within, IEA (4):
pigt.L, pigs.L, pigu.L, pigk.S

Identifier: GO:0016255
Parent terms: is a protein maturation; part of GPI anchored protein biosynthesis
